Organism: Homo sapiens
Source: miEAA, NPInter mature

microRNAs (44):
- hsa-miR-103a-2-5p
- hsa-miR-107
- hsa-miR-10a-3p
- hsa-miR-10b-3p
- hsa-miR-1204
- hsa-miR-1253
- hsa-miR-125a-3p
- hsa-miR-125b-5p
- hsa-miR-127-5p
- hsa-miR-1276
- hsa-miR-1287-5p
- hsa-miR-141-3p
- hsa-miR-147b-3p
- hsa-miR-149-3p
- hsa-miR-1538
- hsa-miR-185-3p
- hsa-miR-18a-3p
- hsa-miR-18b-5p
- hsa-miR-1976
- hsa-miR-200a-3p
- hsa-miR-200b-3p
- hsa-miR-24-1-5p
- hsa-miR-24-2-5p
- hsa-miR-25-3p
- hsa-miR-27b-3p
- hsa-miR-3134
- hsa-miR-3184-5p
- hsa-miR-320b
- hsa-miR-361-3p
- hsa-miR-370-3p
- hsa-miR-423-3p
- hsa-miR-423-5p
- hsa-miR-4305
- hsa-miR-4306
- hsa-miR-431-3p
- hsa-miR-4319
- hsa-miR-4735-5p
- hsa-miR-491-3p
- hsa-miR-493-5p
- hsa-miR-505-3p
- hsa-miR-548u
- hsa-miR-615-3p
- hsa-miR-631
- hsa-miR-663b

microRNA set: ATN1
